Gene set: reagents
Species: Homo sapiens
Database: Harmonizome dataset GeneRIF Biological Term Annotations
Set type: biological term
Association: gene-biological term associations from literature-supported statements describing functions of genes
Measurement: association by literature curation

Genes (28):
COX17, IK, F10, SNAI1, CD248, TNF, SRA1, CFTR, HBEGF, BCL6, SCN5A, RPA1, SPI1, CAST, RHCE, CAPN1, PRDX2, CD4, LRPAP1, FANCC, FLNA, PLK1, PF4, RETN, IL2RA,
F2, CTTN, NLGN3
